Organism: Dictyostelium discoideum
Source: Gene Ontology annotations
Aspect: biological process
Evidence codes: IBA biological aspect of ancestor

Genes annotated directly (1):
- DDB_G0292440 (carbohydrate/purine kinase domain-containing protein): involved in, IBA

GO term: regulation of glycogen biosynthetic process
Any process that modulates the frequency, rate or extent of the chemical reactions and pathways resulting in the formation of glycogen.
Identifier: GO:0005979
Synonyms: regulation of glycogen anabolism; regulation of glycogen biosynthesis; regulation of glycogen formation; regulation of glycogen synthesis
Parent terms: is a regulation of glucan biosynthetic process; is a regulation of glycogen metabolic process
Regulates: regulates glycogen biosynthetic process
